Organism: Caenorhabditis elegans
Source: WormEnrichr library GO Biological Process AutoRIF
Set type: genes linked to the term through PubMed papers that mention both

Genes (37):
ckk-1 glt-3 glr-1 cmk-1 ric-8 apl-1 acr-16 gar-3 cav-2 tir-1 aex-1 unc-6 crh-1 sam-10 egl-30 C56E6.2 nsy-1 unc-23 aex-3 unc-41 eat-4 lrk-1 calf-1 dli-1 unc-36
unc-5 unc-116 eat-6 unc-43 unc-2 prk-2 snt-1 pde-4 unc-16 unc-40 nlg-1 unc-13

Gene set: regulation of protein localization to synapse (GO:1902473)
